Organism: Schizosaccharomyces pombe
Source: PomBase single-locus phenotype annotations

Genes whose perturbation gives this phenotype (1):
- bhd1 (folliculin bhd1): bhd1delta (deletion, Substance quantification) PMID:17556368

Phenotype: increased cellular citrulline level
A cell phenotype observed in the vegetative growth phase of the life cycle in which the amount of L-citrulline measured in a cell is higher than normal.
Identifier: FYPO:0001566
Synonyms: increased cellular citrulline level during vegetative growth; increased cellular L-citrulline level
Parent terms: is a increased level of substance in cell during vegetative growth
